Organism: Xenopus laevis
Source: Alliance of Genome Resources curated wild-type expression

Genes expressed here (157):
- a2m.L: (NF stage 45, RNA in situ) PMID:27235146
- a2m.S: (NF stage 47, RNA in situ) PMID:9707324; (NF stage 46 to 47, RNA in situ) PMID:11335125
- a2ml3a.L: (NF stage 41 to 44, RNA in situ) PMID:17474120
- adh1b.L: (NF stage 45, RNA in situ) PMID:9825862
- adh1c.S: (NF stage 55, RNA in situ) PMID:19896938
- ahr.L: (adult frog stage, RNA in situ) PMID:12893265
- alb.L: (NF stage 46 to 47, RNA in situ) PMID:11335125
- aldh1a2.L (aldehyde dehydrogenase 1 family member A2 L homeolog): (NF stage 35 and 36, RNA in situ) PMID:16786581; (NF stage 40 to 46, RNA in situ) PMID:16786581
- aldob.S (aldolase, fructose-bisphosphate B S homeolog): (NF stage 37 and 38, RNA in situ) PMID:11287212; (NF stage 35 and 36, RNA in situ) PMID:11287212
- ambp.L: (NF stage 37 and 38, RNA in situ) PMID:30282005
- ano1.L: (adult frog stage, RNA in situ) PMID:21521635
- ano2.L: (adult frog stage, RNA in situ) PMID:21521635
- anxa1.L: (NF stage 42 to 44, RNA in situ) PMID:17474120
- armc1.L: (NF stage 37 and 38 to 39, RNA in situ) PMID:14516665; (NF stage 37 and 38, RNA in situ) PMID:14516665; 1 more
- atf4.L: (NF stage 44, RNA in situ) PMID:22006799
- atp1b3.L: (NF stage 41 to 42, RNA in situ) PMID:17474120
- atp5if1.L (ATP synthase inhibitory factor subunit 1 L homeolog): (NF stage 37 and 38, RNA in situ) PMID:12204251
- best2.L: (NF stage 66, RNA in situ) PMID:12939260
- bmpr1a.S: (NF stage 41 to 45, RNA in situ) PMID:17474120
- bop1.S: (NF stage 28, RNA in situ) PMID:21089078
- btf3.S: (NF stage 41 to 45, RNA in situ) PMID:17474120
- btg1.S: (NF stage 35 and 36 to 43, RNA in situ) PMID:19191222
- c1h19orf25.L: (NF stage 42, RNA in situ) PMID:18094028
- c3.L: (NF stage 42, RNA in situ) PMID:12915320
- c8b.L: (NF stage 42 to 45, RNA in situ) PMID:17474120
- c9.L: (NF stage 42, RNA in situ) PMID:18956346
- carm1.S: (NF stage 40, RNA in situ) PMID:30127333
- cass4.L: (NF stage 23 to 32, RNA in situ) PMID:15465495
- ccdc89.L: (NF stage 66, RNA in situ) PMID:14648848
- cebpa.L: (NF stage 55 to 58, RNA in situ) PMID:1525039
- cebpb.S: (NF stage 37 and 38, RNA in situ) PMID:9831641
- cers3.L: (NF stage 41 to 44, RNA in situ) PMID:17474120
- cfi.L: (NF stage 42, RNA in situ) PMID:18956346
- cldn4.L: (NF stage 35 and 36 to 43, RNA in situ) PMID:19191222
- col4a5.S: (NF stage 41 to 42, RNA in situ) PMID:17474120
- cps1.L: (NF stage 55, RNA in situ) PMID:19896938
- cyp2a6.9.L: (NF stage 66, RNA in situ) PMID:9713691
- cyp4b1.L: (NF stage 55, RNA in situ) PMID:19896938
- dmrta1.L: (NF stage 45, RNA in situ) PMID:16061812
- eef1a1.L: (NF stage 66, RNA in situ) PMID:21722626
- entpd2.L: (NF stage 41 to 44, RNA in situ) PMID:17474120
- epcam.L: (NF stage 42 to 44, RNA in situ) PMID:17474120
- f13b.L: (NF stage 46, RNA in situ) PMID:12591597; (NF stage 44, RNA in situ) PMID:12591597; 1 more
- fam222b.S: (NF stage 35 and 36 to 37/38, RNA in situ) PMID:24155242
- fermt1.S: (NF stage 35 and 36, RNA in situ) PMID:21761481
- fetub.L: (NF stage 55, RNA in situ) PMID:19896938; (NF stage 42, RNA in situ) PMID:12915320; 1 more
- fetub.S: (NF stage 41 to 44, RNA in situ) PMID:17474120; (NF stage 46, RNA in situ) PMID:12591597; 1 more
- fga.L: (NF stage 46, RNA in situ) PMID:29709601; (NF stage 44, RNA in situ) PMID:29709601; 1 more
- fga.S: (NF stage 41, RNA in situ) PMID:22592794; (NF stage 40, RNA in situ) PMID:19285490
- fgfr4.L: (NF stage 35 and 36 to 43, RNA in situ) PMID:19191222
- fgfr4.S: (NF stage 29 and 30, RNA in situ) PMID:7655077
- fgg.L: (NF stage 41 to 42, RNA in situ) PMID:11335125; (NF stage 46 to 47, RNA in situ) PMID:11335125
- foxa1.L: (NF stage 42, RNA in situ) PMID:20568240
- foxa2.L: (NF stage 42, RNA in situ) PMID:25156440
- foxf2.L: (NF stage 43, RNA in situ) PMID:20336609
- foxo1.L: (NF stage 35 and 36, RNA in situ) PMID:15567714
- fst.L: (NF stage 41 to 44, RNA in situ) PMID:17474120
- fzd10.L: (NF stage 42 to 43, RNA in situ) PMID:19191222
- fzd7.L: (NF stage 43, RNA in situ) PMID:18094028
- gata6.L: (NF stage 24 to 29/30, RNA in situ) PMID:19660447
- golm1.L: (NF stage 46 to 47, RNA in situ) PMID:22719994
- gpam.S: (NF stage 37 and 38, RNA in situ) PMID:22564474; (NF stage 35 and 36, RNA in situ) PMID:22564474; 1 more
- gpat3.L: (NF stage 37 and 38, RNA in situ) PMID:22564474
- gpat4.L: (NF stage 37 and 38, RNA in situ) PMID:22564474
- gskip.L: (NF stage 35 and 36 to 37/38, RNA in situ) PMID:24155242
- gss.L: (adult frog stage, RNA in situ) PMID:7916638
- hapln3.L: (NF stage 45, RNA in situ) PMID:22815262
- hbg2.L: (tadpole stage, RNA in situ) PMID:19896938
- hbg2.S: (adult frog stage, RNA in situ) PMID:19896938
- hdgf.L: (NF stage 35 and 36, RNA in situ) PMID:18094028
- hes5.3.L: (NF stage 40 to 43, RNA in situ) PMID:19191222; (NF stage 33 and 34 to 35/36, RNA in situ) PMID:19191222
- hey1.L: (NF stage 44, RNA in situ) PMID:22815262
- hhex.L: (NF stage 35 and 36, RNA in situ) PMID:21215263; (NF stage 35 and 36 to 37/38, RNA in situ) PMID:29769220; 20 more
- hhex.S: (NF stage 37 and 38, RNA in situ) PMID:33098302
- hmgn1.S: (NF stage 41 to 45, RNA in situ) PMID:17474120
- hmgn2.L: (NF stage 41 to 44, RNA in situ) PMID:17474120
- hnf1a.S: (NF stage 66, RNA in situ) PMID:8735941
- hnf4a.S: (NF stage 37 and 38, RNA in situ) PMID:8808405
- hspa5.S: (NF stage 35 and 36, RNA in situ) PMID:25398881
- hspd1.S: (NF stage 41 to 44, RNA in situ) PMID:17474120
- id4.S: (NF stage 37 and 38, RNA in situ) PMID:14651922; (NF stage 24, RNA in situ) PMID:14651922
- ift88.S: (NF stage 42 to 44, RNA in situ) PMID:17474120
- igf1.S: (NF stage 37 and 38, RNA in situ) PMID:24733901
- igfbp1.L: (NF stage 45, RNA in situ) PMID:22815262
- igfbp4.L: (NF stage 42, RNA in situ) PMID:18528331; (NF stage 37 and 38, RNA in situ) PMID:18528331
- impact.L: (adult frog stage, RNA in situ) PMID:10066441
- insm1.L: (NF stage 46, RNA in situ) PMID:19334283; (NF stage 40, RNA in situ) PMID:19334283
- irf1.L: (NF stage 44, RNA in situ) PMID:22815262
- itga8.S: (NF stage 44, RNA in situ) PMID:20977901
- khdrbs1.S: (NF stage 22 to 39, RNA in situ) PMID:12915320
- kirrel2.L: (NF stage 35 and 36 to 43, RNA in situ) PMID:19191222
- klf6.L: (NF stage 39, RNA in situ) PMID:26198170; (NF stage 35 and 36, RNA in situ) PMID:26198170
- kng1.L: (NF stage 41 to 44, RNA in situ) PMID:17474120
- ldlr.L (low density lipoprotein receptor L homeolog): (NF stage 66, RNA in situ) PMID:1709931
- ldlrap1.S (low density lipoprotein receptor adaptor protein 1 S homeolog): (NF stage 44 to 46, RNA in situ) PMID:12591597; (NF stage 33 and 34 to 35/36, RNA in situ) PMID:12591597
- meis1.S: (NF stage 42 to 45, RNA in situ) PMID:17474120
- mt4.L: (NF stage 66, RNA in situ) PMID:10610032
- mxd4.S: (NF stage 29 and 30, RNA in situ) PMID:10373021
- myc.S: (NF stage 42 to 44, RNA in situ) PMID:17474120; (NF stage 28, RNA in situ) PMID:10373021
- nr1h5.L: (NF stage 35 and 36 to 37/38, RNA in situ) PMID:17507400; (NF stage 35 and 36, RNA in situ) PMID:18981481; 9 more
- nr2f2.L: (NF stage 42 to 44, RNA in situ) PMID:17474120
- nr5a2.S (nuclear receptor subfamily 5 group A member 2 S homeolog): (NF stage 35 and 36 to 41, RNA in situ) PMID:19191222
- onecut1.L: (NF stage 35 and 36, RNA in situ) PMID:22162130
- oxct1.L: (NF stage 42 to 45, RNA in situ) PMID:17474120
- pabpn1.S: (NF stage 37 and 38, RNA in situ) PMID:11677061
- park7.L: (adult frog stage, RNA in situ) PMID:12128062
- pax6.L: (NF stage 40, RNA in situ) PMID:19334283; (NF stage 46, RNA in situ) PMID:19334283
- pcbd1.L: (NF stage 37 and 38, RNA in situ) PMID:7743933
- pdx1.S: (NF stage 37 and 38, RNA in situ) PMID:22592794
- pglyrp2.L: (NF stage 28 to 66, RNA in situ) PMID:21842532
- pkd1.L: (NF stage 66, RNA in situ) PMID:15996834
- prdx1.S: (NF stage 33 and 34, RNA in situ) PMID:21920462; (NF stage 40 to 41, RNA in situ) PMID:21920462; 1 more
- prox1.L (prospero homeobox 1 L homeolog): (NF stage 35 and 36, RNA in situ) PMID:20439428
- psen2.L: (adult frog stage, RNA in situ) PMID:9070286
- psmc3.L: (NF stage 66, RNA in situ) PMID:9375782
- ptf1a.L: (NF stage 37 and 38, RNA in situ) PMID:22592794
- rab3d.L: (NF stage 42 to 44, RNA in situ) PMID:17474120
- rad54l2.L: (NF stage 28 to 35/36, RNA in situ) PMID:14729263
- ras-dva1.L: (NF stage 45 to 46, RNA in situ) PMID:21056124; (NF stage 46, RNA in situ) PMID:21056124
- rbp4.L: (NF stage 46, RNA in situ) PMID:12591597; (NF stage 44, RNA in situ) PMID:12591597; 1 more
- reep5.L: (NF stage 35 and 36 to 43, RNA in situ) PMID:19191222
- rgs3.L: (NF stage 39, RNA in situ) PMID:22275214
- rpl6.S: (NF stage 41 to 44, RNA in situ) PMID:17474120
- sdc4.L: (NF stage 44, RNA in situ) PMID:22815262
- serbp1.S: (NF stage 42 to 45, RNA in situ) PMID:17474120
- sfrp1.L: (NF stage 42 to 44, RNA in situ) PMID:17474120
- sfrp5.L: (NF stage 40 to 41, RNA in situ) PMID:20633547
- sfxn1.L: (NF stage 42 to 44, RNA in situ) PMID:20737508
- shank2.L: (NF stage 31, RNA in situ) PMID:21445960; (NF stage 35 and 36, RNA in situ) PMID:21445960; 2 more
- slc6a14.2.L: (NF stage 41 to 45, RNA in situ) PMID:17474120
- sox17a.L: (NF stage 46 to 47, RNA in situ) PMID:11335125; (NF stage 41 to 42, RNA in situ) PMID:11335125; 1 more
- sox2.L: (NF stage 46, RNA in situ) PMID:21056124
- sox9.S: (NF stage 45, RNA in situ) PMID:14584783
- ssr3.S: (NF stage 33 and 34, RNA in situ) PMID:15968585
- sst.S: (NF stage 46, RNA in situ) PMID:19334283
- stard10.L: (NF stage 42 to 45, RNA in situ) PMID:17474120
- stau2.S: (NF stage 44, RNA in situ) PMID:22162130
- stx1b.L: (NF stage 44, RNA in situ) PMID:22815262; (NF stage 42 to 44, RNA in situ) PMID:22815262
- stxbp1.L: (NF stage 42 to 44, RNA in situ) PMID:22815262; (NF stage 44, RNA in situ) PMID:22815262
- tbx2.L: (NF stage 41 to 44, RNA in situ) PMID:17474120
- tcf21.L: (NF stage 66, RNA in situ) PMID:15744669
- tf.L: (NF stage 29 and 30 to 35/36, RNA in situ) PMID:11335125
- tf.S: (NF stage 46 to 47, RNA in situ) PMID:11335125
- tgfbi.L: (NF stage 42, RNA in situ) PMID:23246513
- thra.L (thyroid hormone receptor alpha L homeolog): (NF stage 52, RNA in situ) PMID:8186148
- timp3.L: (NF stage 66, RNA in situ) PMID:9573343
- trim66.S: (NF stage 35 and 36 to 41, RNA in situ) PMID:19191222
- tsc2.L: (NF stage 35 and 36, RNA in situ) PMID:24733901
- tspan8.L: (NF stage 44, RNA in situ) PMID:19403659; (NF stage 44, RNA in situ) PMID:22162130; 1 more
- ttr.L: (NF stage 46 to 47, RNA in situ) PMID:11335125; (NF stage 45, RNA in situ) PMID:12546783
- usf1.S: (NF stage 41 to 44, RNA in situ) PMID:17474120
- vtgb1.L: (NF stage 53, RNA in situ) PMID:8186148
- vtn.L: (NF stage 37 and 38 to 44, RNA in situ) PMID:20302971
- washc2c.L: (NF stage 42, RNA in situ) PMID:18094028
- xbp1.L: (NF stage 41 to 44, RNA in situ) PMID:17474120; (NF stage 35 and 36, RNA in situ) PMID:25398881
- zbtb46.S: (NF stage 41 to 44, RNA in situ) PMID:17474120
- zfpm1.L: (NF stage 33 and 34, RNA in situ) PMID:10769228

Structure: liver and biliary system
Anatomical system comprising the liver, gall bladder, and associated ducts.
Identifier: XAO:0000132
Parent terms: is a anatomical system; part of alimentary system
